Organism: Drosophila melanogaster
Source: Alliance of Genome Resources disease annotations
Evidence codes: IEA electronic annotation

Associated genes (50):
- Manf (Mesencephalic astrocyte-derived neurotrophic factor): implicated via orthology, IEA based on MANF (Hsa)
- Dop2R (Dopamine 2-like receptor): implicated via orthology, IEA based on Drd2 (Rno), Drd3 (Rno)
- porin (porin): marker via orthology, IEA based on VDAC1 (Hsa)
- mt:CoI (mitochondrial Cytochrome c oxidase subunit I): marker via orthology, IEA based on Mt-co1 (Rno)
- ND-30 (NADH dehydrogenase (ubiquinone) 30 kDa subunit): marker via orthology, IEA based on Ndufs3 (Rno)
- hh (hedgehog): implicated via orthology, IEA based on Shh (Rno)
- Egfr (Epidermal growth factor receptor): marker via orthology, IEA based on Egfr (Rno)
- Src42A (Src oncogene at 42A): marker via orthology, IEA based on Lyn (Rno) | implicated via orthology, IEA based on Src (Rno)
- Gabat (gamma-aminobutyric acid transaminase): marker via orthology, IEA based on Abat (Rno)
- tau (tau): implicated via orthology, IEA based on Mapt (Rno)
- CG17140 (uncharacterized protein): marker via orthology, IEA based on VDAC1 (Hsa)
- VGlut (Vesicular glutamate transporter): marker via orthology, IEA based on Slc17a8 (Rno)
- Irk1 (Inwardly rectifying potassium channel 1): marker via orthology, IEA based on Kcnj11 (Rno), Kcnj8 (Rno)
- gskt (gasket): marker via orthology, IEA based on Gsk3a (Rno)
- Nos (Nitric oxide synthase): marker via orthology, IEA based on Nos1 (Rno)
- Drice (Death related ICE-like caspase): implicated via orthology, IEA based on Casp3 (Rno)
- DJ-1alpha (DJ-1alpha): implicated via orthology, IEA based on PARK7 (Hsa), Park7 (Rno) | marker via orthology, IEA based on Park7 (Rno)
- CG42450 (uncharacterized protein): marker via orthology, IEA based on Rgs9 (Rno)
- Ho (Heme oxygenase): marker via orthology, IEA based on Hmox1 (Rno)
- Mettl3 (Methyltransferase like 3): implicated via orthology, IEA based on Mettl3 (Mmu)
- CG17139 (uncharacterized protein): marker via orthology, IEA based on VDAC1 (Hsa)
- Vhl (von Hippel-Lindau): implicated via orthology, IEA based on Vhl (Rno)
- DAT (Dopamine transporter): marker via orthology, IEA based on Slc6a3 (Rno)
- Gba1b (Glucocerebrosidase 1b): implicated via orthology, IEA based on GBA1 (Hsa)
- Pu (Punch): implicated via orthology, IEA based on GCH1 (Hsa), Gch1 (Rno)
- Hsc70-1 (Heat shock protein 70 cognate 1): implicated via orthology, IEA based on HSPA1A (Hsa)
- Hr38 (Hormone receptor-like in 38): marker via orthology, IEA based on Nr4a2 (Rno)
- dl (dorsal): implicated via orthology, IEA based on Rela (Rno)
- Irp-1B (Iron regulatory protein 1B): marker via orthology, IEA based on IREB2 (Hsa), Ireb2 (Rno)
- ple (pale): implicated via orthology, IEA based on TH (Hsa) | marker via orthology, IEA based on Th (Rno)
- Pink1 (PTEN-induced putative kinase 1): implicated via orthology, IEA based on Pink1 (Rno)
- Rel (Relish): implicated via orthology, IEA based on Nfkb2 (Rno)
- dj-1beta (dj-1beta): marker via orthology, IEA based on Park7 (Rno) | implicated via orthology, IEA based on PARK7 (Hsa), Park7 (Rno)
- Fkbp12 (FK506-binding protein 12kD): marker via orthology, IEA based on Fkbp1a (Rno)
- Irp-1A (Iron regulatory protein 1A): marker via orthology, IEA based on IREB2 (Hsa), Ireb2 (Rno)
- Gba1a (Glucocerebrosidase 1a): implicated via orthology, IEA based on GBA1 (Hsa)
- Decay (Death executioner caspase related to Apopain/Yama): implicated via orthology, IEA based on Casp3 (Rno)
- Eno (Enolase): marker via orthology, IEA based on Eno2 (Rno)
- Hsc70-5 (Heat shock protein 70 cognate 5): marker via orthology, IEA based on Hspa9 (Rno)
- bsk (basket): implicated via orthology, IEA based on Mapk8 (Rno)
- Porin2 (Porin2): marker via orthology, IEA based on VDAC1 (Hsa)
- Mvl (Malvolio): implicated via orthology, IEA based on Slc11a2 (Rno)
- Sur (Sulfonylurea receptor): marker via orthology, IEA based on Abcc8 (Rno), Abcc9 (Rno)
- Ret (Ret oncogene): marker via orthology, IEA based on Ret (Rno)
- Pde1c (Phosphodiesterase 1c): marker via orthology, IEA based on Pde1b (Rno)
- Dcp-1 (Death caspase-1): implicated via orthology, IEA based on Casp3 (Rno)
- sgg (shaggy): marker via orthology, IEA based on Gsk3a (Rno)
- SerT (Serotonin transporter): marker via orthology, IEA based on Slc6a4 (Rno)
- Atg6 (Autophagy-related 6): marker via orthology, IEA based on Becn1 (Rno)
- Dif (Dorsal-related immunity factor): implicated via orthology, IEA based on Rela (Rno)

Further genes annotated to more specific terms (206):
spok, Chchd2, CrebB, htt, p38a, ND-ASHI, ntc, Vps11, Yif1, Scamp, mt:ND4, Sirt1, GstT4, Mcr, GstT2, CG14903, nAChRalpha4, AMPKalpha, rl, ND-24, mt:ATPase6, glob1, Jheh2, nAChRbeta2, Grx1t,
eIF4G1, Nhe3, nAChRalpha5, mbt, tefu, Hrs, Rme-8, Tsp74F, spo, ptc, Calr, dlg1, Ih, Dred, Marf, Trpm, Ddc, dare, CG7772, Miro, Grx1, Vps35, aux, AstC-R2, se,
Akt, Lrrk, Atx2, AstC-R1, CtsB, ND-24L, Pisd, Parp1, AnxB9, HDAC6, Torsin, Jhedup, Ogg1, key, EndoA, srl, Gprk2, cocoon, Appl, Hsp60B, Pgi, Tbp, GstO2, mt:ND2, Arpc3B,
Dop1R1, nAChRalpha3, CG4757, GstT1, ND-B16.6, Hr96, foxo, UQCR-C1, Septin4, cno, ATP6AP2, Sod1, Pgk, Fdh, kermit, Est-P, ringer, Cox10, Tbh, Ccn, Mul1, Ptpa, Fer2, GstT3, Psn,
nAChRalpha2, CG8299, CG3556, Dark, Tango14, mt:ND1, CG2611, Nak, Nedd8, NAT1, CG43366, amd, Jheh1, Ace, park, CG14882, Gyf, CG7156, Hsp60C, CG32264, IA-2, SK, LPCAT, CG8176, InR,
Ptx1, Vmat, nAChRbeta1, RtcB, en, Spn, HtrA2, Vha100-1, PCNA2, Hsc70-4, 5-HT1B, CG33181, nAChRalpha7, Axn, Tif-IA, Hsf, Septin2, CG2104, shps, comt, TFAM, nAChRalpha6, mtDNA-helicase, Arpc3A, CG5961,
Srrm234, Jheh3, Sec22, Rab39, Spase25, Atg9, mts, GstO1, DCTN1-p150, Rpt2, GstO3, Hsp60A, Spn85F, iPLA2-VIA, p38c, PCNA, lt, CG12116, lic, Hsp110, TBPH, Pi3K59F, Rab32, Hmgcr, CG43373,
AP-1gamma, CG7900, 5-HT1A, nAChRalpha1, Hipk, Sod2, Hsp60D, Try29F, Buffy, Vps13, SdhAL, Abl, SdhA, CG31954, Uch, mt:ND3, Synj, Gprk1, Drp1, Sap-r, PolG1, Gli, Unc-76, p38b, Atg7,
Nsf2, Pdxk, Sod3, anne, CG8509, Sptr

Disease: Parkinsonism
A movement disorder that is characterized by disturbances of balance, gait and posture.
Identifier: DOID:0080855
Synonyms: autosomal dominant juvenile Parkinson disease; autosomal dominant juvenile parkinsonism; Autosomal Recessive Juvenile Parkinson Disease; Autosomal Recesssive Juvenile Parkinsonism; Chromosome 6 Linked Autosomal Recessive Parkinsonism; EPDF
Parent terms: is a movement disease; is a basal ganglia disease
Child terms with annotated genes: Perry syndrome (4); X-linked female-restricted neurodegenerative disorder with Parkinsonism and cognitive impairment (1); X-linked parkinsonism-spasticity syndrome (1); Lewy body dementia (20); secondary Parkinson disease (1); Parkinson's disease (225)
